# Desumoylases (DSUM)

Organism: Drosophila melanogaster
Source: FlyBase gene groups

Members (4):
Ulp1 pira velo CG32110

Identifier: FBgg0001442
Parent terms: subgroup of Ubiquitin-like protein cysteine proteases (CULP); subgroup of Peptidase family c48 (C48); subgroup of Ubiquitin-like protein peptidases (ULPP)
